Set: CAAP1
Species: Homo sapiens
Database: Harmonizome dataset Pathway Commons Protein-Protein Interactions
Description: caspase activity and apoptosis inhibitor 1.  (NCBI Entrez Gene Database, 79886)
Link: http://www.ncbi.nlm.nih.gov/gene/79886
Set type: interacting protein
Association: protein-protein associations from low-throughput or high-throughput protein-protein interaction data
Measurement: association by data aggregation

Genes (7):
- APP (amyloid beta precursor protein)
- VCP (valosin containing protein)
- CHEK1 (checkpoint kinase 1)
- PTN (pleiotrophin)
- XRCC4 (X-ray repair cross complementing 4)
- ELAVL1 (ELAV like RNA binding protein 1)
- KAT7 (lysine acetyltransferase 7)
